# Cpppaaa

Organism: Caenorhabditis elegans
Source: Alliance of Genome Resources curated wild-type expression

Embryonic cell of pedigree Cpppaaa.

Genes expressed here (2):
- hlh-1 (Myoblast determination protein 1 homolog): (Nematoda Life Stage, RNA in situ) PMID:7607073; (Nematoda Life Stage, immunohistochemistry) PMID:2175254
- pha-1 (F-box domain-containing protein;FTH domain-containing protein): (Nematoda Life Stage, in situ reporter) PMID:7607088

Identifier: WBbt:0006011
Parent terms: is a body wall muscle cell from C lineage; is a embryonic cell; is a DLR muscle
